Organism: Xenopus laevis
Source: Alliance of Genome Resources disease annotations
Evidence codes: IEA electronic annotation

Associated genes (2):
- bmp4.L (bone morphogenetic protein 4 L homeolog): implicated via orthology, IEA based on BMP4 (Hsa)
- bmp4.S (bone morphogenetic protein 4 S homeolog): implicated via orthology, IEA based on BMP4 (Hsa)

Further genes annotated to more specific terms (278):
acan.L, acan.S, acp5.L, acp5.S, adamtsl2.L, adamtsl2.S, aff3.L, aff3.S, agps.L, agps.S, ano5.L, ano5.S, b3galt6.L, b3galt6.S, b3gat3.L, bax.L, bax.S, bcl2.L, bcl2.S, bgn.L, bgn.S, bmp1.L, bmp1.S, bmpr1b.L, bmpr1b.S,
bnip1.L, bnip1.S, cant1.L, cbfb.L, cbfb.S, ccdc134.L, ccdc134.S, ccn2.L, ccn2.S, ccn6.L, ccn6.S, cep120.L, cfap410.S, chst11.L, chst11.S, chst3.L, chst3.S, cog4.L, col10a1.L, col10a1.S, col1a1.L, col1a1.S, col1a2.L, col1a2.S, col2a1.L,
col2a1.S, col9a1.L, col9a2.L, col9a2.S, col9a3.L, col9a3.S, comp.L, comp.S, creb3l1.L, creb3l1.S, crtap.L, crtap.S, ctsk.L, ctsk.S, ddr2.L, ddr2.S, ddr2l.S, ddrgk1.L, donson.L, dym.L, dync2h1.L, dync2li1.S, dynlt2b.L, dynlt2b.S, efl1.L,
efl1.S, eif2ak3.L, eif2ak3.S, eri1.L, evc.L, evc2.L, exoc6b.L, exoc6b.S, ext1.L, ext1.S, extl3.L, extl3.S, far1.L, far1.S, fas.S, fbn1.L, fbn1.S, fgf4.L, fgf4.S, fgfr1.L, fgfr1.S, fgfr3.L, fgfr3.S, fig4.L, fkbp10.L,
fkbp10.S, flna.L, flna.S, flnb.L, fn1.L, fn1.S, fzd2.L, fzd2.S, gdf5.L, gdf5.S, gnas.L, gnas.S, gnpat.L, gnpat.S, gpc6.L, gpc6.S, gpx4.L, gpx4.S, hdac6.L, hhat.L, hspg2.L, ifitm5.L, ift140.L, ift172.L, ift43.L,
ift52.L, ift80.L, ift81.L, ift81.S, igf1.L, igf1.S, ihh.L, ihh.S, inppl1a.L, intu.S, kdelr2.L, KIAA0586.L, KIAA0753.S, kif7.L, lbr.L, lbr.S, lifr.L, lifr.S, lmbr1.L, lonp1.L, lrp5.L, lrrk1.L, ltbp3.L, ltbp3.S, ltbp4.L,
map3k7.L, map3k7.S, matn3.L, matn3.S, mbtps1.L, mbtps2.L, mesd.L, mesd.S, mims1.L, mims1.S, mitf.L, mitf.S, mmp13.S, mmp9.2.L, mmp9.2.S, mmp9.S, msx2.L, msx2.S, mtap.L, nans.L, nans.S, nek1.L, nek1.S, nkx3-2.L, nkx3-2.S,
nmnat1.L, npr2.L, npr2.S, p3h1.L, p4hb.L, p4hb.S, pam16.L, pam16.S, papss2.L, papss2.S, pcnt.L, pcyt1a.L, pde4d.L, pde4d.S, pex5.S, phldb1.L, phldb1.S, pisd.L, pisd.S, plcb3.L, pop1.L, ppib.L, ppib.S, prkar1a.L, prkar1a.S,
prkg2.L, pth1r.L, pth1r.S, rab33b.L, rab33b.S, rpl13.L, rpl13.S, runx2.L, runx2.S, sbds.L, sbds.S, sec24d.L, sec24d.S, serpinf1.L, serpinh1.L, serpinh1.S, sfrp4.L, sgms2.L, sgms2.S, sh3bp2.L, sh3bp2.S, sh3pxd2b.L, sh3pxd2b.S, shox.L, shox.S,
sik3.L, sik3.S, slc13a1.L, slc13a1.S, slc26a2.2.L, slc26a2.2.S, slc26a2.L, slc26a2.S, slc35b2.L, slc35b2.S, slc35d1.L, slc35d1.S, slc39a13.L, slc39a13.S, smarcal1.L, sox9.L, sox9.S, sp7.L, sp7.S, sparc.L, sparc.S, tapt1.L, tapt1.S, tbce.L, tbxas1.L,
tbxas1.S, tent5a.L, tent5a.S, tgds.S, tgfb1.L, tgfb1.S, tgfb2.L, tgfb2.S, tmem38b.L, tmem38b.S, tonsl.L, tonsl.S, trappc2.L, trappc2.S, trip11.L, trps1.L, trps1.S, trpv4.L, trpv4.S, ttc21b.L, tyrobp.L, tyrobp.S, ufsp2.L, wdr35.S, wnt1.L,
wnt1.S, xylt1.L, xylt1.S

Disease: cartilage disease
A connective tissue disease that is located in cartilage.
Identifier: DOID:1222
Synonyms: cartilage diseases; cartilage disorder; chondropathy
Parent terms: is a musculoskeletal system disease; is a connective tissue disease
Child terms with annotated genes: autosomal recessive cutis laxa type IC (1); Tietze's syndrome (2); osteochondrodysplasia (275)
